peripheral nervous system neuron development
Canis lupus familiaris, Gene Ontology annotations

The process whose specific outcome is the progression of a neuron whose cell body is located in the peripheral nervous system, from initial commitment of the cell to a neuronal fate, to the fully functional differentiated neuron.

Identifier: GO:0048935
Parent terms: is a neuron development; part of peripheral nervous system neuron differentiation
Child terms with annotated genes: peripheral nervous system neuron axonogenesis (1)
Aspect: biological process
Evidence codes: IEA electronic annotation

Genes annotated directly (1):
- POU4F1 (POU class 4 homeobox 1): involved in, IEA

Further genes annotated to more specific terms (1):
ISL1
